Organism: Danio rerio
Source: Gene Ontology annotations
Aspect: molecular function
Evidence codes: IBA biological aspect of ancestor

Genes annotated directly: enables, IBA (4):
acvr1bb, acvr1c, tgfbr2l, acvr1ba

GO term: activin receptor activity, type I
Combining with activin-bound type II activin receptor to initiate a change in cell activity; upon binding, acts as a downstream transducer of activin signals.
Identifier: GO:0016361
Synonyms: type I activin receptor activity
Parent terms: is a activin receptor activity
